# breast epithelium

Organism: Homo sapiens
Source: Harmonizome dataset TISSUES Text-mining Tissue Protein Expression Evidence Scores
Set type: tissue
Association: protein-tissue associations from automated text-mining of biomedical literature
Measurement: association by text-mining

Genes (1314):
CSN2, ESR1, ERBB2, CSN1S1, CCND1, PGR, STAT5A, BRCA1, LALBA, TP53, CDH1, HRAS, AKT1, PRLR, EGFR, PRL, IGF1, INS, TGFB1, ERBB3, AREG, ERBB4, CDKN1A, STAT3, JAK2,
CEBPD, LTF, MFGE8, MUC1, CDK2, IGFBP3, CD44, STAT5B, BAX, SRC, BRCA2, NMU, CD24, FN1, FASN, SERPINB1, SMAD2, RAC3, MTOR, RAC1, GPAT4, ESR2, ZEB1, CDK4, IGFBP5,
ELF5, MMP3, S100A7, HNMT, CASP3, PTGS2, IGF1R, PLAU, PTHLH, ZHX2, CYP1B1, CDKN2A, MYC, KRT8, HEATR6, PCNA, SLC2A12, KRT14, PTEN, MTA3, TFAP2A, PIK3CA, MDM2, ZEB2, CEBPB,
MMP9, ILK, PAK1, KRT18, CSN3, FABP3, NR3C1, MMP2, ACACA, ETV4, PTK6, GATA3, TGFBR2, SMAD3, CCN6, CYP1A1, KRT5, BCL2L11, NOTCH1, PLIN2, ID1, JUN, AHR, PDPK1, FGF1,
GRB2, WNT5A, CDKN1B, TJP1, ARHGAP5, SREBF1, CDC42, EPHA2, RB1, STAT1, PIP, MAGED2, DIRAS3, EIF4EBP1, SULT1E1, PIN1, CAV1, MMP12, WWP1, ID2, FGF2, PTPN12, CDH2, IRS1, FGF7,
HGF, BCL2L1, RRAS2, PPARG, NOTCH4, H3-7, PTPN11, FGFR2, H3-3B, H3-3A, STXBP6, IQGAP1, ELF3, TF, CCNB1, TBX3, EZH2, CST6, TFF1, CEACAM1, CASP8, RBP1, LEP, RASSF1, TNC,
INSR, MET, FOS, TNFSF10, PLG, HSD17B1, PTPRD, CTSD, PRKCE, IGFBP2, WNT1, MROH8, SDC1, SCD, TNF, TERT, CDK6, RRAS, SLC30A4, PARP1, CTNNB1, HNF4A, SFRP1, SGK1, BCL2,
ATP2B2, BARD1, MTA1, GAS1, ITGB4, MUCL1, SFN, CLU, STK11, VDR, MKI67, BIRC5, AKT2, ASH2L, ITGB1, H2AX, BTN1A1, YBX1, ITGB3, IL6, KRT19, SPP1, SLC2A1, FGFR1, SLC2A8,
SCGB2A2, NOG, PSMD7, USP6, CLDN3, CCND2, ZNF350, ATM, SMYD4, DDR1, ZNF668, SMAD4, TWIST1, SENP7, TLK2, TGM7, CSK, TMEM37, WNT7B, HECW1, SND1, SRARP, RPS6, PEAK1, DAB2,
PNCK, TRAF4, GJB2, LRP5, CASP9, MAPK8, GAB2, WNT10B, TGFBR1, MPP2, TAS2R20, WNT3A, TGFB2, MAP2K3, LRP6, TICAM2, PADI2, CD36, TIMP1, HOXA1, IGF2, PTPRG, BECN1, MMP14, MUC4,
EIF3A, SERPINE1, GH1, KLK10, HSD17B2, JUND, CTNND1, GSTA3, SPDEF, SDC2, GSTA4, GSTA2, EPHB4, GSTA1, RSPO2, KEAP1, PIGR, PKN1, CLDN7, FGF3, SKP2, MAPK3, FOXA1, PRG1, SLC30A2,
IER3, FOXQ1, BMI1, ATF4, BAP1, RELA, HILPDA, SYK, MAPK14, SNAI2, ING1, NME1-NME2, CLDN4, ZFYVE9, CCN5, HDAC9, CASD1, ITGB8, DGAT1, EPSTI1, TNS1, SRSF11, ITGB6, CXCL8, LONP1,
NRG3, PRKN, NME2, CHKA, AR, EPCAM, RUNDC3B, RARS1, LEPR, CREBBP, LGALS3, MED1, CDC25A, BTC, ITGB7, CRIPTO, TGM2, UXT, MAGI1, SMARCD3, TLE4, CPEB1, ZNF703, HIC1, SCARB2,
TLK1, S100P, RPS6KB1, PLA2G4B, EFNB2, JMJD7-PLA2G4B, ELAVL1, CCND3, SCGB1D2, OCLN, GSTP1, LOX, GADD45A, ALB, GHR, PRDX1, RNF41, NRG1, TNFSF11, HSD17B1P1, CBFA2T3, PTPN1, ACTG1, CASR, TGFB3,
VAV2, MT1X, EFNA1, CTSS, CYP27B1, MEMO1, MCM5, CALM3, CALM2, PCCA, CALM1, CHSY3, ACTB, YY1, S100Z, ANXA5, ESPL1, KDM4B, RAB31, CCNE1, PARD6G, MAPK9, USF2, TBC1D5, LATS2,
GJA1, MT1E, POU2F1, PLK4, WWOX, RELB, GPAM, DVL1, CTSB, CHEK1, SLC39A11, COPS5, GAPDH, EIF2AK3, PXN, OSGIN1, EREG, CXCL12, CSF1R, GSK3B, IL1B, RADIL, SELENOS, KLF4, NEK2,
ATF2, YES1, EIF3E, ASXL1, MIR183, BAG1, CSH1, PPM1L, WNT6, MAD2L1P1, SNCG, ALDH1A3, RUNX2, MMP7, AXL, KRT15, VCL, AKR1C2, INSIG1, TAP1, MYBL1, DNAH8, FGF10, FADD, CSH2,
MERTK, CASP14, EMSY, ST14, TLR2, CXCL3, HBEGF, MED30, RHOU, KRT17, TLR4, AXIN2, NFIB, PIAS3, FYN, TRAIP, GABRE, TRIO, PYCARD, AMFR, DDIT3, SCARB1, WNT5B, PARD6A, FABP7,
S100A2, ABCG2, SMARCA4, GPER1, FBXO10, TYRO3, SNAI1, SUPT4H1, SAA1, NRIP1, GSN, MIR21, STX2, CLCA2, TAS2R10, BIRC2, PTPN23, ODC1, MAD2L1, SOCS3, STMN1, ARFGAP2, HDAC1, IGF2R, FHIT,
BAG4, OSM, CBX6, FOSL1, ECM1, MGAT5, AKT3, CDC25B, CYP2S1, OVOL2, CITED2, PIP4K2B, NOTCH2NLA, KRAS, AP2B1, MAPK15, PRP4K, NOTCH2, HEXIM1, RBPJ, DNTT, MT1A, CDKL3, RNF115, BCAR3,
TIMP2, CCNA2, GLB1, SNRPE, RPS21, AKR1C3, STARD8, DNAJC12, ATP2C2, USP32, S100A8, IRF1, ATG7, IRS2, TRPM6, DSP, RARB, PTCH1, ACSM1, BSG, ADAM17, ACTR1A, MIR221, AXIN1, SLC29A3,
HIF1A, TSEN2, AURKA, PTK2, GAS2, NFIC, RBM38, FAM3C, CCL5, HSF1, CREB1, EGR1, AGR2, BUB1B, CLDN1, AEBP1, MAP2K1, PIAS4, STK4, AKR1C1, VRK1, TGM3, CASP6, ETS1, CRYZ,
S100A12, HSD17B6, RPL29, CCN4, TPH1, SEL1L, CAT, USP19, BCAR1, TAF6, MAST2, MCM2, AK6, WNT2, KSR2, SHBG, MAP4K5, E2F4, ANKRD42, WWC1, PRKD3, S100A4, INTS1, BUB1, S100A9,
CYP2F1, RNF40, TPK1, PRKDC, RAD51, OBSCN, HTATIP2, SERPINB5, ERRFI1, YAP1, DEAF1, TFPI, FOXC1, NUP133, GPAT3, GRB7, SLC27A6, HOXA5, PRSS50, GAB1, UGCG, FAIM2, ARHGAP35, LDB1, ITGA2,
FTH1, LAMTOR3, GALNT6, EIF4E, NFKBIA, DNMT1, CTTN, SMO, MAD1L1, THRSP, SIX1, RHOB, LATS1, MCF2L, ZNF217, CDC7, NPTN, KRT6A, CAPN9, FGF4, RSPO1, TGOLN2, TSC2, FBLN1, BMF,
DDX5, NUMA1, REL, KRT72, ALDH3A1, XIAP, ENAH, DAG1, NID1, MICU1, CSNK1A1, TSG101, STAT6, TIMP3, ZFHX3, BCAS1, XRCC6, JAK1, MSX2, FASLG, PCGF2, CLDN8, CFTR, CITED4, PDGFRB,
ALX4, CDKN1C, ARHGAP44, PTPN3, CCN2, LCN2, SOD2, SATB1, GLI1, RNASEH2A, H4C3, H4C2, H4C1, H4C6, H4C5, H4C4, H4C12, H4C11, H4C9, H4C8, MIR96, H4C15, H4C14, CARD17P, SF3A1,
GC, NPM3, H4C13, H4C16, CYP4X1, ARHGAP31, GNAS, MMP17, TFAP2C, PPP2CA, PSG5, TP63, WWTR1, PHF19, MSI1, PAK4, HRNR, KMT5B, RPS23, CSPP1, LTB4R2, CDC20, NFE2L2, FGFBP2, BTG2,
SLC31A1, NFIX, ARRB1, NQO1, SLCO4A1, PHB1, WIPF1, PPM1D, B4GALT6, LEF1, FMNL3, SEBOX, PTPA, CITED1, ATF3, MCM7, TGFBR3, WNK2, PLIN3, ITGB2, TSC22D1, MIR27B, YEATS4, TDRD6, ARHGEF11,
BCL6, SCGB2A1, RCC1, SAA2, MBTPS1, PTN, SLC30A1, FOXC2, FTL, HUNK, XDH, HERC1, SACK1B, SEPTIN9, TRIM16, ZC3HAV1L, SIPA1L1, TCIM, LTBP4, ARSH, CDC25C, SACK1C, SACK1E, SACK1D, FBXL14,
CCNH, MRTFA, GALNT17, GMNN, CRABP2, OSMR, PAWR, SEPTIN11, AKIP1, MNDA, FBXO22, TAFA4, P4HA2, CSF2RB, PGM5, EPB41L5, PHF3, LRPAP1, CALML5, UQCRC2, BIRC3, ESRP2, EHF, KIF14, KLF8,
SNIP1, SACK1A, DUSP3, METTL9, RTKN, TTK, GPR161, RCN2, AJUBA, SEPTIN5, PCNT, BCL2L2, DAXX, UBE3A, RALA, TOPORS, PTH1R, LSM1, CAPN11, PLK1, CEP55, CUL4A, SPINT1, PIAS1, EIF2S1,
TAFA1, CHKB, SRGAP2, PLEKHG5, ETS2, HGFAC, PSMA5, COL12A1, LGALS7B, MTG1, TCN1, TAB1, CTNNAL1, SULT1C4, RFLNB, SNX9, TINF2, ATP1A1-AS1, RBFOX2, HMGA2, SDHB, ERLIN2, CUL1, MGAT4B, TNFRSF10D,
SERTAD3, SUZ12, TNFRSF10C, ZNF143, ITPKA, IGFBP7, MT1H, CENPH, CCNA1, INPP4B, NDRG1, COL8A1, ARSB, CDK1, TMX2, STX8, TFG, SMAD7, SORBS2, DDIT4L, STS, CHST11, REST, SMAD5, CHFR,
AKR1B10, CHMP1A, CENPF, TSPAN2, RPL27, RAB11FIP1, ZNF146, SKIL, PES1, IFNA13, TADA3, ADGRG2, RAP1GAP, NRARP, SEC62, EEF1B2, MAP1LC3B, MCRIP2, BRAP, PFDN4, CDC6, LTBP3, ATP5PO, LTBP2, SQSTM1,
ABI3, TDH, NDUFS3, SMG1, DES, KNL1, KHDRBS1, FGFR4, PYGO2, DDX3X, MIR130B, GPN3, LCTL, BMPR2, STX6, GREM1, RASD1, UNC13B, EMP3, PCBP2, STN1, GRHL2, SOX4, SRF, ACVR1,
UIMC1, CBX7, PDGFD, MMP10, CLSPN, SOCS6, SENP1, ACTA2, EPOR, AKAP4, CD177, CDK7, RARG, MYLK3, FOXP2, CDC45, PRDM1, MAGEA12, DVL3, DKK3, WNT9B, ESRRG, ST8SIA1, OXTR, BLCAP,
RIN1, RPA2, TRPS1, SRGAP3, ZNFX1, PNPLA2, TJP3, IGSF5, BMP1, ADAM12, ESRP1, DLX2, HERPUD1, SLC6A20, RPL19, EEF1A1P6, LNX1, ACVR2A, USP28, PLIN1, CD151, GPRC5A, VAMP3, LIMD1, CELF1,
SUMO1, CUBN, PTPN14, KMT5C, PHYH, SLC39A7, RAD17, WNT9A, CASP7, CYFIP2, CA6, RPL9, NDUFAB1, NEDD9, WASH6P, SNAI3, GJB5, MAP4, SULT1A2, SFRP2, LMO4, KAT7, FNDC3B, BCL2A1, MGAT3,
ERBIN, MYOCD, PRKAR2B, DCP2, NR1H3, POLD3, PSMC6, RSU1, SLC25A14, SRD5A1, ITGB5, SLC39A5, COL4A2, CDIPT, DEFA5, NDST1, ALDH1A1, PRDX2, CPEB2, OSR2, GPR4, RUNX3, IKBKE, ISLR, VEGFA,
SRSF6, GALNS, HSD3B2, GPR68, FRS2, SOCS1, AKR1B1, PPP6C, PPP5C, PPP3CC, S100A6, PPP2CB, TRAF2, NCOA2, PPEF1, ITGA1, COX7C, PPP1CB, TXNIP, TBX18, CNTN5, SNAP23, PARVA, PPP3CB, PPP1CC,
CASP4, DEK, E2F5, GTF2I, PPP3CA, TXN2, TACSTD2, IDS, PPP4C, SRD5A2, LGALS7, PPP1CA, XCL2, CYP4Z1, CHST7, SKI, ARID3B, RPS6KA1, THOC1, SMC4, EBNA1BP2, CYP4F3, RASSF6, ITIH5, SUPT5H,
BRMS1, CHST5, BRMS1L, BMP5, BCAS2, CAMK2B, MAP3K3, LIG1, NCOR1, MRE11, ZYX, ATF7, GABPA, RNF123, CCN1, LPAR2, FEN1, MAP1LC3A, NEK4, CIB1, SSX2IP, PLAG1, CAMK1D, MDH2, PTTG1,
PDHA2, HTRA1, RARRES1, NKRF, MDH1, PDLIM2, CYP2W1, SLC25A16, TRERF1, PRDX6, MAP2K5, LCOR, SLC25A5, MYLK, HERC2, ARHGAP1, ACKR5, NCOA4, RBM5, GPAA1, RSPO3, SCO1, CDH11, ACVR1B, MCRS1,
VCP, CENPA, BBS9, POU6F2, SP1, LOXL2, PHLPP2, FZR1, FAM131C, FSCN3, ASCC3, CYP2U1, RBBP8, S1PR3, LRRK2, SESN1, NOX4, FSCN2, FDFT1, DHRS4, KCNA2, TRIM22, GRK3, MYBL2, PTER,
DLG5, PLP2, DAPK2, P2RY2, ENHO, CISH, ARSA, SUGP1, ALCAM, TRAF3, ARHGEF25, EGLN1, MAN2C1, ITPR3, KCNA5, GAS7, SAV1, TCN2, TAS2R38, IDI1, MYL6, CHPT1, UBE2B, KIF20A, DIAPH3,
DUSP10, FERMT1, KCNA1, LYPLA1, SRCIN1, SULT2B1, HOXB7, CASP2, EBF2, CHST6, NQO2, WNT16, DUSP6, RFC3, AHNAK, LIPI, SCNN1A, RND3, APOBEC3B, TRIM27, CR1, FBXW7, PKD1P6, PIGT, RXRB,
SPRR1B, HEY1, SLC6A14, CAMK2G, DAP, KLF5, LRP1B, EIF2B2, POT1, MAGED1, CLDN9, PCDH10, USP15, PGK2, LAMA3, AK5, CKS1B, GSTT2, NLK, CHRFAM7A, USP2, TEAD1, NUP88, ROCK1, SPARCL1,
EPRS1, DLL3, EEF1A1, SKP1, RAC2, IGFBP6, SLCO2B1, FAT4, RNMT, LRP2, GSTT2B, ORAI1, PACSIN1, PRKD1, SLC19A2, CXCL11, RLIM, MIRLET7C, SUMO3, BMP6, PARD6B, EFL1, PADI3, DKK1, PLA2R1,
HNRNPAB, FXYD3, EPHB2, EYA3, MAPK1, INCENP, ECT2, TRIM28, GEN1, TPX2, MAGT1, MIR10A, NISCH, ELOVL6, PSMD10, MMP25, PTS, FZD10, DGKZ, NACA, MAML1, MAGEE1, SMURF2, MMP13, CTSC,
ACSS2, KLB, MTA2, ORAI3, SRRM1, SRRM2, BMP4, SLC25A6, KAT5, TACC2, TNFRSF11A, FABP4, NOTCH3, FRK, MMP11, HAS2, PLEKHB1, GRB14, DLX4, NCOR2, RAD21, PARVB, CAV2, ACIN1, TXN,
ST3GAL1, RASA1, BMPR1A, SUMO2, SAFB, CEL, RAPH1, NRAS, TLN1, HPRT1, UBE2A, FAP, FGFBP1, NOD1, WEE1, DYNLL1, MIR203A, ST6GALNAC2, RDH5, TBX2, FZD9, EPB41, IRF6, MIR93, IRX2,
WNT3, ADAM15, MAPT, CRK, BIN1, CAPN2, WNT8B, KRT6B, KDM5B, CTHRC1, SPRR2A, PTPRF, BCL9L, UBE2I
